LHFPL4 (Homo sapiens): relations recorded in curated interaction databases

LHFPL4 interacts with ACOX1 (BioGRID) [PMID 33961781]; ACP2 (BioGRID) [PMID 33961781]; ATP1A3 (BioGRID) [PMID 33961781]; ATP5F1B (IntAct/BioGRID) [PMID 28514442, 33961781]; ATP5IF1 (BioGRID) [PMID 33961781]; C16orf54 (BioGRID) [PMID 33961781]; C17orf75 (BioGRID) [PMID 33961781]; CBFB (BioGRID) [PMID 33961781]; CRACR2A (BioGRID) [PMID 33961781]; FAM91A1 (BioGRID) [PMID 33961781]; FKRP (IntAct/BioGRID) [PMID 28514442]; GAMT (BioGRID) [PMID 33961781]; GPX4 (BioGRID) [PMID 33961781]; GTF2I (BioGRID) [PMID 33961781]; HMG20B (BioGRID) [PMID 33961781]; HSDL2 (BioGRID) [PMID 33961781]; IFNA17 (IntAct/BioGRID) [PMID 28514442, 33961781]; LCP1 (BioGRID) [PMID 33961781]; PRPS1 (BioGRID) [PMID 33961781]; PTER (BioGRID) [PMID 33961781]; PTP4A1 (BioGRID) [PMID 33961781]; RABIF (IntAct/BioGRID) [PMID 28514442, 33961781]; RABL3 (BioGRID) [PMID 33961781]; RBP7 (BioGRID) [PMID 33961781]; RNF114 (BioGRID) [PMID 33961781].
LHFPL4 interacts with SLC9A1 (BioGRID) [PMID 33961781]; STOM (BioGRID) [PMID 33961781]; TEX264 (IntAct/BioGRID) [PMID 32296183]; YTHDF1 (BioGRID) [PMID 33961781]; ZYG11B (BioGRID) [PMID 33961781].